CORUM Protein Complexes
Organism: Homo sapiens
Source: Harmonizome
Proteins participating in complexes by manual literature curation

## Fgr-Pyk2-p190RhoGap complex
Genes: ARHGAP35, FGR, PTK2B

## ESCRT-II complex
An endosomal sorting complex required for transport and functions downstream of ESCRT I complex. It consists of the class E vacuolar protein sorting (Vps) proteins and is required for the membrane recruitment of ESCRT III complex and binds to ubiquitinated cargoes. (Gene Ontology, GO_0000814)
Genes: SNF8, VPS25, VPS36

## p33ING1b-HDAC1 complex
Genes: HDAC1, ING1

## ITGA6-ITGB1-CYR61 complex
A protein complex that consists of an alpha6-beta1 integrin complex bound to CYR61, a cysteine-rich protein involved in angiogenesis. (Gene Ontology, GO_0071116)
Genes: CCN1, ITGA6, ITGB1

## SNX complex (SNX1a, SNX2, SNX4, INSR)
Genes: INSR, SNX1, SNX2, SNX4

## SNARE complex (STX1A, SNAP29)
Genes: SNAP29, STX1A

## ITGA6-ITGB4-CD151 complex
A protein complex that consists of an alpha6-beta4 integrin complex bound to the tetraspanin CD151. (Gene Ontology, GO_0071061)
Genes: CD151, ITGA6, ITGB4

## TANK-TRAF2-TRAF3 complex
Genes: TANK, TRAF2, TRAF3

## CIN85-BLNK complex
Genes: BLNK, SH3KBP1

## SHARP-CtBP complex
Genes: CTBP1, CTBP2, SPEN

## NGF-TrkA complex
Genes: NGF, NTRK1

## MAML2-RBP-Jkappa-Notch3 complex
A protein complex that consists of the intracellular domain of Notch3 (ICN3), the DNA-binding transcription factor RBP-Jkappa, and the transcriptional coactivator Mastermind-like-2 (MAML2); the complex is involved in transcriptional activation in response to Notch-mediated signaling. (Gene Ontology, GO_0071177)
Genes: NOTCH3, RBPJ

## FHL4/STX11-ACT complex
Genes: FHL5, STX11

## p50-p65 NF(kappa)B-SRC1 complex
Genes: NCOA1, NFKB1, RELA

## p54(nrb)-PSF-matrin3 complex
Genes: MATR3, NONO, SFPQ

## CAND1-CUL2-RBX1 complex
Genes: CAND1, CUL2, RBX1

## p97/VCP-VIMP-DERL2 complex
Genes: DERL2, VCP, SELENOS

## NGF-p75 complex
Genes: NGF, NGFR

## LINGO-1-Nogo-66-p75 signaling complex
Genes: LINGO1, NGFR, RTN4R

## B23-NPM3 complex
Genes: NPM1, NPM3

## TIAM1-EFNB1-EPHA2 complex
Genes: EFNB1, EPHA2, TIAM1

## Ikaros-NuRD complex
Genes: CHD4, HDAC1, HDAC2, IKZF1, IKZF2, IKZF3

## PGAM5-KEAP1-NRF2 complex
Genes: KEAP1, NFE2L2, PGAM5

## Ecsit complex (ECSIT, NDUFS3, NDUFAF1)
Genes: ECSIT, NDUFAF1, NDUFS3

## PAX9-MSX1 complex
Genes: MSX1, PAX9

## ITGA7-ITGB1-CD9 complex
Genes: CD9, ITGA7, ITGB1

## ITGA11-ITGB1-COL1A1 complex
A protein complex that consists of an alpha11-beta1 integrin complex bound to a type I collagen. (Gene Ontology, GO_0071087)
Genes: COL1A1, ITGA11, ITGB1

## ITGA6-ITGB4-LAMA5 complex
A protein complex that consists of an alpha6-beta4 integrin complex bound to laminin 5. (Gene Ontology, GO_0070334)
Genes: ITGA6, ITGB4, LAMA5

## EXO1-MLH1-PMS2 complex
Genes: EXO1, MLH1, PMS2

## SMAD3-E2F4/5-p107-DP1 complex
Genes: E2F4, E2F5, RBL1, SMAD3, TFDP1

